Life stage: 445 min post first-cleavage Ce
Species: Caenorhabditis elegans
Database: WormBase development annotations
Description: The time period encompassing the 445th minute post first cleavage at 20 Centigrade with respect to Sulston's lineage tree.
Identifier: WBls:0000556
Parent terms: is a occurrent; is a C. elegans life stage occurring during 1.5-fold embryo; part of 1.5-fold embryo Ce

Genes expressed at this stage: WBPaper00040986 (56):
alr-1, ama-1, attf-4, C25D7.10, C50F7.5, cdc-5L, ceh-16, ceh-21, ceh-41, ceh-43, ceh-6, cep-1, cnd-1, dhhc-10, die-1, dsl-1, egl-27, egl-5, elt-1, elt-6, eor-1, F21D5.9, fkh-4, gadr-1, ges-1,
glp-1, lin-26, lin-39, lsy-27, mab-5, madf-10, mnm-2, moe-3, myrf-2, nfyb-1, nhr-171, nhr-23, nhr-25, nhr-49, nhr-68, nhr-69, pal-1, pgp-3, pha-4, R144.3, rad-54.L2, rbm-26, saeg-2, sdz-28, sup-37,
swsn-7, tbx-8, tps-2, ttx-3, unc-130, zip-8
